# chemorepellent activity

Organism: Rattus norvegicus
Source: Gene Ontology annotations
Aspect: molecular function
Evidence codes: IBA biological aspect of ancestor; IEA electronic annotation; ISO sequence orthology; ISS sequence or structural similarity

Providing the environmental signal that initiates the directed movement of a motile cell or organism towards a lower concentration of that signal.

Genes annotated directly (6):
- Flrt3 (fibronectin leucine rich transmembrane protein 3): enables, IEA; ISO
- Epha7 (Eph receptor A7): enables, ISS; IEA; ISO
- Sema3a (semaphorin 3A): enables, IBA; ISO
- Nrg3 (neuregulin 3): enables, IBA; ISO
- Sema3f (semaphorin 3F): enables, IBA; IEA; ISO
- Nrg1 (neuregulin 1): enables, IBA; ISO

Genes annotated directly: enables, IBA (16):
Sema6d, Sema4d, Sema4f, Sema6b, Sema6c, Sema3e, Sema4a, Sema4b, Sema7a, Sema3b, Sema3g, Sema3c, Sema4g, Sema3d, Sema5a, Sema5b

Genes annotated directly: enables, ISO (5):
- Flrt2 (fibronectin leucine rich transmembrane protein 2)
- Efna5 (ephrin A5)
- Apoa1 (apolipoprotein A1)
- Slit2 (slit guidance ligand 2)
- Dpp4 (dipeptidylpeptidase 4)

Identifier: GO:0045499
Synonyms: chemorepellant activity
Parent terms: is a receptor ligand activity
